Organism: Rattus norvegicus
Source: Gene Ontology annotations
Aspect: cellular component
Evidence codes: IBA biological aspect of ancestor

Genes annotated directly: part of, IBA (5):
Pwp2, Utp18, Utp6, Wdr3, Wdr36

GO term: Pwp2p-containing subcomplex of 90S preribosome
A protein complex that forms a subcomplex of the 90S preribosome and can interact directly with the 5' External Transcribed Spacer (ETS) of the full length pre-rRNA transcript. In S. cerevisiae, it sediments at 25-30 S and is composed of Pwp2p, Dip2p, Utp21p, Utp13p, Utp18p, and Utp6p.
Identifier: GO:0034388
Synonyms: 25-30 S subcomplex of 90S preribosome; UTP-B complex
Parent terms: is a nuclear protein-containing complex; part of nucleolus; part of 90S preribosome
